absent foregut
Xenopus laevis, Xenbase phenotype annotations

Absence of foregut.

Identifier: XPO:0124991
Synonyms: missing foregut

Genes whose perturbation gives this phenotype (4):
- bmp2.L (bone morphogenetic protein 2 L homeolog): morpholino injection PMID:22863744
- bmp2.S (bone morphogenetic protein 2 S homeolog): morpholino injection PMID:22863744
- fgfr1.L (fibroblast growth factor receptor 1 L homeolog): mRNA injection PMID:22988910
- fgfr1.S (fibroblast growth factor receptor 1 S homeolog): mRNA injection PMID:22988910
